Organism: Rattus norvegicus
Source: Rat Genome Database disease ontology annotations
Evidence codes: ISO sequence orthology

Genes annotated directly (2):
- Panx1 (Pannexin 1): ISO from CTD PMID:29246445
- Prkdc (protein kinase, DNA-activated, catalytic subunit): ISO from CTD PMID:21224054

Disease: Massive Hepatic Necrosis
Extensive and rapid death of parenchymal cells in the LIVER, often due to exposure to toxic materials. It is characterized by a soft, flabby, yellow-brown wrinkled, and shrunken liver. It was called 'acute yellow atrophy'.
Identifier: DOID:9004707
Synonyms: Acute Yellow Atrophies; Acute Yellow Atrophy; Acute Yellow Atrophy of Liver
Parent terms: is a Acute Liver Failure
